# calcium export from the mitochondrion

Organism: Danio rerio
Source: Gene Ontology annotations
Aspect: biological process
Evidence codes: IEA electronic annotation; ISS sequence or structural similarity

A process in which a calcium ion (Ca2+) is transported out of the mitochondrial matrix, and into the cytosol.

Genes annotated directly (2):
- letm1 (leucine zipper and EF-hand containing transmembrane protein 1): involved in, ISS; IEA
- tmem65 (transmembrane protein 65): involved in, ISS

Identifier: GO:0099093
Synonyms: calcium ion transmembrane export from mitochondrion; mitochondrial calcium release
Parent terms: is a mitochondrial calcium ion transmembrane transport; is a release of sequestered calcium ion into cytosol
